microRNA set: Birc5
Species: Mus musculus
Database: miEAA, miRTarBase mature

microRNAs (17):
- mmu-miR-1195
- mmu-miR-1199-5p
- mmu-miR-138-5p
- mmu-miR-1896
- mmu-miR-24-3p
- mmu-miR-290a-5p
- mmu-miR-292a-5p
- mmu-miR-298-5p
- mmu-miR-3082-5p
- mmu-miR-3089-5p
- mmu-miR-3106-5p
- mmu-miR-363-5p
- mmu-miR-5119
- mmu-miR-5135
- mmu-miR-546
- mmu-miR-706
- mmu-miR-709
